Organism: Danio rerio
Source: ZFIN single-gene phenotypes, by affected structure or process
Aspect: biological process

Genes whose perturbation gives this phenotype (1):
- parlb (presenilin associated, rhomboid-like b): (disrupted) parlb<ot510/ot510> ZDB-PUB-210307-12

Phenotype: response to odorant
Any process that results in a change in state or activity of a cell or an organism (in terms of movement, secretion, enzyme production, gene expression, etc.) as a result of an odorant stimulus. An odorant is any substance capable of stimulating the sense of smell.
Identifier: GO:1990834
Parent terms: is a response to chemical
